Gene set: Lake Victoria marburgvirus - Angola2005 VP40 (gene: VP40)
Species: Homo sapiens
Database: Enrichr library Virus-Host PPI P-HIPSTer 2020
Set type: human proteins that interact, or are predicted to interact, with a virus or viral protein
Resource: http://phipster.org/

Genes (9):
GRB2 SFN SRC YWHAB YWHAE YWHAG YWHAH YWHAQ YWHAZ
